MP_ABNORMAL_MYELOID_CELL_NUMBER
Mus musculus, MSigDB 2026.2.Mm, Mammalian Phenotype Ontology

any anomaly in the expected number of cells of the myeloid lineage

Exact source: MP:0013661

Members (812):
Csnk1g3, Procr, Dnase2a, Crlf3, Tmcc2, Trub1, Mfsd2b, D5Ertd579e, Mccc2, Cdk5rap2, Hmgn5, Lamc3, Atp6v1d, Tmem248, Duoxa2, Peak1, Pgam5, Casp8, Fyb1, Brip1, Diaph3, Erg, Col4a5, Epb42, Adamts7,
Chordc1, Npr3, Dck, Aspm, Fam76b, Irf8, Mocos, Itgal, Rassf2, Ankrd28, Dnttip1, Lrrc38, Prkab1, Zfp36l2, E2f4, Rps12, Tfrc, Parp2, Il2ra, Zswim1, Cfh, Rtbdn, Tbc1d22a, Cdkn1c, Socs1,
Ptchd1, Bnip2, Dcaf11, Ghrhr, Spta1, Deup1, Rasa1, Luc7l3, Chrna7, Add1, Ly6a, Keg1, Nosip, Gp2, Nucb1, Cbl, Zc3h12a, Gigyf2, Sirpa, Dkc1, Trp73, Ptpn11, Pcdhb22, Clec4g, Rln3,
Asxl1, Rhof, Tlk1, Ago2, Babam1, Rxfp4, Trappc2l, Fermt3, Lif, Nxpe5, Dock6, Dcun1d3, Brcc3, Mideas, Tent5a, Klhl18, Vwf, Acsl4, Bnip3l, Flvcr1, Stk33, Prpf40a, Ercc5, Tnrc6a, Slc6a6,
Ggct, Usp42, Ly6g6d, Ltn1, Zfp28, Prmt7, Cd59a, Capza1, Il6st, Npepps, Ndufv1, Ptpn18, Cdc20b, Mllt3, Kcnb2, Mybbp1a, Mpig6b, Ankrd9, Kcne2, Usp30, Trip13, Syn3, Fbxo36, Trap1, Atad5,
Thbs2, Cd47, Sfxn1, Il2, Osm, Pbx1, Rxfp2, Hipk3, Gpi1, Kctd1, Aif1, Mfsd1, Ulk1, Lair1, Prkag1, Vkorc1l1, Ska2, Ube2j2, Chd2, Entpd1, Sting1, Ercc2, Anapc7, Foxo1, Etv6,
Gm5127, Kitl, Ddrgk1, Rab3c, Dusp16, Dmgdh, Slc19a2, Emcn, Mir142, Plek2, Slc20a1, Lpcat2, Mta3, Fam53b, Sptb, Lhcgr, Rapgef2, Mir451a, Bmal1, Tspan33, Kmt2b, Rac1, Slc46a3, Wdr53, Col4a1,
Cbfb, Myo1c, Bach2, Rhbdl2, Epas1, Tspo2, Cxcl12, Fbxo42, Zfp760, Dnajc11, Slc29a3, Cfi, Gh, Rnf20, Magix, Ccdc198, Foxo3, Pdgfrb, Arid4a, Ermn, Slx4, Ccbe1, Gmds, Dpp9, 4933405L10Rik,
Ndufs3, Adam17, Zfand2b, Bub1b, Lcp1, Son, Jak1, Pdgfb, Agtr1a, Myh9, Bcl3, Lrrk1, Zfp787, Tmem212, Zkscan17, Tpgs2, Nfe2l2, Ttc39c, Rplp1, Fam221a, Nsun2, Mtpap, Acp2, Slc4a4, Peds1,
Sun5, Zc3h12c, Hoxb4, Irag1, Usp33, Kcnn4, Slc38a10, Tubb1, Ftl1, Ikzf1, Pla2g4a, Brd1, Lrrcc1, Gba1, Paip1, Gulo, Uckl1, Gpx7, Pgc, Was, Kel, Fundc2, Ralgps1, Egr1, Rxylt1,
Akr1c19, Prkdc, Serpinb2, Rab3gap2, Bmp7, Fdx2, Ttc39b, Rnaseh2a, Bcl2l11, Acbd5, Dlgap4, Baiap2, Fsbp, Gimap5, Igf2bp3, Paox, Syngr2, Atn1, Akap8l, Tpo, Bcl6b, Rasa3, Cyb561, Flt3, Tnip1,
Klhl42, Prkaa1, Jarid2, Ifng, Ireb2, Smc6, Susd6, Pld3, Tmem127, Gsdma3, Gimap8, Shank2, Smap1, Vhl, Gls2, Aftph, Kctd9, Cdan1, Tpi1, Ccnt1, Bin2, Tinf2, Eml1, Snx27, Sin3b,
Dtnbp1, Cdk6, Atg4b, Lmo2, Trp53, Zfand3, Fam83g, B4galt1, Mecom, Pgm3, Cd59b, Ftx, Tuba4a, Gnao1, Pole4, Kit, Emg1, Socs3, Abcb4, Bak1, Esyt3, Gpr183, Arhgap21, Gp1ba, Man2a1,
Add2, Ppia, Cpeb4, Snrnp40, Gkn2, Fntb, Ep300, Copg1, Muc6, Txnl1, Eme1, Tm6sf2, Ier5l, Rpl5, Pklr, Hba-a1, Egln1, Zfp689, Chrna5, Slc4a1, Golt1a, Snai2, BC049715, C3, Hbs1l,
Gp1bb, Ciapin1, Dhx40, Zfp574, Hsd17b1, Uros, Atp8a1, Kmt2e, Ubac1, Orai1, Cbfa2t3, Ninl, Sik3, Hint1, Hddc2, Rrm2b, Tlr7, Gpr146, Mcm4, Dhfr, Trpm7, Plek, Dph6, Gnl1, Pttg1,
Prf1, Ap4e1, Yipf5, Psph, Nfkb1, Itga2b, Fibp, Tial1, Wdr59, Pdia6, Cfhr1, Foxn2, Lrfn2, Ldha, Mmaa, Bpgm, Rab27a, Thpo, Lin54, Mir146, Rhbdf1, Pank3, Spsb2, Elk4, Trf,
Ntn4, Gpr22, Smc5, Kcnip4, G6pdx, Ydjc, Spink2, Gfi1b, Esr2, Spi1, Coro1c, Stx11, Atp4a, Sgsh, Slc11a2, Cpox, Nlrp3, Tiparp, Mir144, Gprc5c, Ikzf3, Ogdh, Heph, Aldh3a2, Zranb1,
Dmtn, Wdr45, Agbl4, Steap3, Sgms1, Fgfrl1, Zfp36, Asah1, Pfkm, Bloc1s5, Atpaf1, Zc3h11a, Chrac1, Comt, Raph1, Eipr1, Cdk12, Lyl1, Rft1, Pld4, Unc13d, Sf3b1, Lrfn5, Mttp, Ctnna2,
Tet2, Fanci, Ppp1r15b, Cldn13, Klf3, Ddah1, Lca5l, Skida1, Hbq1a, Hyal2, Gse1, Rnf168, Treml1, Ofcc1, Hmgb3, Fgf2, Pf4, Kras, C1ql4, Epb41, Ing5, Lmod3, Tfr2, Dynlt4, Marchf6,
Gdap2, Runx1, Prkcd, Ttc7, Bcl2l1, Bloc1s2, Ppm1d, Gipc3, Pacsin2, Ankrd44, Zfp532, Nfx1, Acsl5, Piezo1, Ctsg, Srcap, Zdhhc23, Dcc, Wdfy4, Ociad1, Prkg1, Dpy19l3, Mdm4, Tmprss6, Lsm14a,
Macroh2a1, Klf1, Setdb2, Mta1, Tsc22d3, Rad54l2, Meis1, Mrps18c, Pstpip2, Tom1l2, Cps1, Fam110b, Phf8, Zfp462, Pdik1l, Hba-x, Ampd2, Senp1, Lcn2, Slc22a7, Cxcr2, Zfp276, Clec1b, Hs3st3a1, Nherf2,
Eftud2, Fabp7, 4931422A03Rik, Slc48a1, Ciao2a, Nbeal2, Sidt2, Fanca, Mxra7, Ppp4r1, Mcm3, Clic1, Myh1, Anxa7, Hgf, Edc4, Nckap1l, Lrba, Cuedc1, Irgm1, Hmga1, Slc28a1, Tusc2, Ccdc183, Svep1,
Lama4, Lgmn, Med10, Msi2, Atosb, Ints3, Adora3, Stim1, Hk1, Hmox1, Ctsa, Plaur, Sipa1, Mettl16, Cblif, Mafg, Srsf9, Stau2, Rpa1, Lig1, Il10, Sgpl1, Hcfc1, Ric1, Prdx2,
Ccdc88b, Osmr, Slc40a1, Kmt2a, Commd9, Rc3h1, St3gal4, Nmnat3, Abcg5, Mpv17, C1galt1, Rad50, Lyn, Id1, Oxr1, Fbxo11, Tmod3, Ctnnbip1, Tmod2, Tstd1, Pwwp3a, Stx2, Cd55b, Tnks, Itgb2,
Chrnb2, Mysm1, Fancd2, Ank1, Dsg1b, Atp13a3, Pkd1, Gata1, Lcat, Rhpn1, Ppp2r2b, Fbxo7, Rb1, Hsf2bp, Mfap2, Sesn1, Gpalpp1, Exoc6, Dmd, Slc29a1, Jak2, Hemgn, Samd1, Rab5a, Plcd1,
Npm1, Aqp12, Adamtsl4, Evl, Slc7a1, Klf13, Unc93b1, Elmod1, Relb, Rapgef4, Clpp, Hprt1, Atp11c, Luc7l, Clec10a, Rad1, Wars1, Wdr1, Blvra, Inhbb, Ces2f, Tmem72, Dbndd2, Rgs18, Myo1e,
Thop1, Kctd2, Ptpn2, Amt, Pura, Ep400, Il1a, Ncoa3, Sod1, Fbxw7, Mdm2, Rab2a, Zfp950, Pik3c2a, Scmh1, Mtus1, Kctd11, Tcim, Eps8l2, Topors, Dbnl, Cxcr1, Usp1, Bbs5, Myb,
Ahsp, Tpmt, Gng12, Phkg2, Rpl27a, Atp8b1, Rragc, Ovol1, Unk, Dido1, Slfn14, Zmynd12, Crbn, Tmem97, Pus1, Knstrn, Cog6, Kmt2d, Itgb3, Msn, Foxp3, Pros1, C9orf72, Mgat2, Rab3il1,
Trank1, Picalm, Gna11, Kiss1r, Irgq, Tent5c, Enam, Col4a2, Dhx15, Gatm, Ppargc1a, Nsun5, Zfp804a, Golga5, Xpo7, Ifi205, Fam107b, Polg, Nfe2, Pfdn1, Tgm2, Ube2i, Septin5, Mospd2, Epor,
Rnf24, Tppp, Fhip1a, Actr8, Fech, Mettl5, Tpm4, Fbxo4, Cldn12, Thap11, Adamts13, Kpna1, Fbn2, Vegfb, Arrb1, Setd6, Hmbs, Cibar1, Mpl, Zscan10, Trex1, Pdyn, Prom2, Hexb, Fam163a,
Rps19, Rwdd1, Irf2bp2, Cyp19a1, Mki67, Yod1, Urah, Gt(ROSA)26Sor, Smoc1, Galnt3, Pitx3, Cdyl2, Abca1, Lepr, Naaa, Cd33, Bmp4, Phldb1, Scarb2, Usp32, Rreb1, Hcfc2, Pi4ka, Nae1, Arhgef1,
Crabp2, Zfpm1, Ezh1, Postn, Pdss2, Arhgef2, Bscl2, Fancc, Dhx38, Herc6, Tyk2, Synpo2, Fes, Arpc1b, Twsg1, Dcdc2b, Usp38, Inpp5d, Arid3a, Tnfaip3, Usp18, Morc3, Rabggta, Pbx4, Grin1,
Cfb, Ywhab, Ranbp10, Erap1, Ncor1, Nqo2, Suz12, Ucp1, Sh2b3, Zfp219, Prdx1, Apex2
